# Absent Cervical Lymph Nodes MP:0009633

Organism: Mus musculus
Source: Enrichr library MGI Mammalian Phenotype Level 4 2024
Set type: genes associated with a phenotype
Resource: http://www.informatics.jax.org/

Genes (9):
- Cxcr5 (C-X-C motif chemokine receptor 5)
- Ikzf1 (IKAROS family zinc finger 1)
- Il7 (interleukin 7)
- Lta (lymphotoxin A)
- Ltb (lymphotoxin B)
- Map3k14 (mitogen-activated protein kinase kinase kinase 14)
- Nfkb2 (nuclear factor of kappa light polypeptide gene enhancer in B cells 2, p49/p100)
- Tnf (tumor necrosis factor)
- Tnfsf11 (tumor necrosis factor (ligand) superfamily, member 11)
